Organism: Mus musculus
Source: miEAA, GO Annotations indirect mature

microRNAs (34):
mmu-miR-105, mmu-miR-129-1-3p, mmu-miR-129-2-3p, mmu-miR-129-5p, mmu-miR-150-5p, mmu-miR-15a-5p, mmu-miR-15b-5p, mmu-miR-16-5p, mmu-miR-1907, mmu-miR-195a-5p, mmu-miR-19b-3p, mmu-miR-291a-3p, mmu-miR-294-3p, mmu-miR-295-3p, mmu-miR-301b-3p, mmu-miR-302a-3p, mmu-miR-302b-3p, mmu-miR-302d-3p, mmu-miR-3059-5p, mmu-miR-3064-5p, mmu-miR-3085-3p, mmu-miR-3110-5p, mmu-miR-322-5p, mmu-miR-324-3p, mmu-miR-340-5p,
mmu-miR-497a-5p, mmu-miR-503-5p, mmu-miR-5125, mmu-miR-5127, mmu-miR-541-5p, mmu-miR-547-3p, mmu-miR-669b-5p, mmu-miR-712-5p, mmu-miR-758-3p

microRNA set: auditory behavior (GO:0031223)
